Gene set: Serpin, conserved site
Species: Homo sapiens
Database: Harmonizome dataset InterPro Predicted Protein Domain Annotations
Link: https://www.ebi.ac.uk/interpro/entry/IPR023795
Set type: protein domain
Association: protein-protein domain associations by sequence similarity to domain signatures
Measurement: association by computational motif search

Genes (32):
- SERPING1 (serpin family G member 1)
- SERPINB5 (serpin family B member 5)
- SERPINE1 (serpin family E member 1)
- SERPINA1 (serpin family A member 1)
- SERPINB11 (serpin family B member 11)
- SERPINB2 (serpin family B member 2)
- SERPINA7 (serpin family A member 7)
- SERPINB3 (serpin family B member 3)
- SERPINB7 (serpin family B member 7)
- SERPINB10 (serpin family B member 10)
- SERPINB12 (serpin family B member 12)
- SERPINB1 (serpin family B member 1)
- SERPINF2 (serpin family F member 2)
- SERPINB4 (serpin family B member 4)
- SERPINI1 (serpin family I member 1)
- SERPINI2 (serpin family I member 2)
- SERPINE3 (serpin family E member 3)
- SERPINB9 (serpin family B member 9)
- SERPINA4 (serpin family A member 4)
- SERPINC1 (serpin family C member 1)
- SERPINB8 (serpin family B member 8)
- SERPIND1 (serpin family D member 1)
- SERPINB13 (serpin family B member 13)
- SERPINA5 (serpin family A member 5)
- AGT (angiotensinogen)
- SERPINB6 (serpin family B member 6)
- SERPINA6 (serpin family A member 6)
- SERPINA3 (serpin family A member 3)
- SERPINF1 (serpin family F member 1)
- SERPINE2 (serpin family E member 2)
- SERPINH1 (serpin family H member 1)
- SERPINA9 (serpin family A member 9)
